Organism: Escherichia coli K-12
Source: Gene Ontology annotations
Aspect: molecular function
Evidence codes: EXP inferred from experiment; IEA electronic annotation; IMP mutant phenotype

Genes annotated directly (1):
- thiK: enables, EXP PMID:15150256; IMP PMID:6284709; IEA

GO term: thiamine kinase activity
Catalysis of the reaction: ATP + thiamine = ADP + 2 H+ + thiamine phosphate.
Identifier: GO:0019165
Parent terms: is a kinase activity; is a phosphotransferase activity, alcohol group as acceptor
